Organism: Gallus gallus
Source: miEAA, miRBase Seed family mature

microRNAs (1):
gga-miR-6688-3p

microRNA set: GAGUCAC
